Gene list: Long Toe
Species: Homo sapiens
Database: Harmonizome dataset DisGeNET Gene-Phenotype Associations
Description: Digits that appear disproportionately long compared to the foot. (Human Phenotype Ontology, HP_0010511)
Link: https://www.disgenet.org/browser/0/1/0/C3150613
Set type: phenotype
Association: gene-phenotype associations curated from genetic association studies
Measurement: genetic association by data aggregation from genome-wide association and other genetic association studies

Genes (24):
- ARID1B (AT-rich interaction domain 1B)
- B4GALT7 (beta-1,4-galactosyltransferase 7)
- BRAF (B-Raf proto-oncogene, serine/threonine kinase)
- COL12A1 (collagen type XII alpha 1 chain)
- COL6A1 (collagen type VI alpha 1 chain)
- COL6A2 (collagen type VI alpha 2 chain)
- COL6A3 (collagen type VI alpha 3 chain)
- CPT2 (carnitine palmitoyltransferase 2)
- DIMT1 (DIM1 rRNA methyltransferase and ribosome maturation factor)
- FBN1 (fibrillin 1)
- FBN2 (fibrillin 2)
- GATAD2B (GATA zinc finger domain containing 2B)
- KIF2A (kinesin family member 2A)
- NFIX (nuclear factor I X)
- NSDHL (NAD(P) dependent 3-beta-hydroxysteroid dehydrogenase NSDHL)
- PHF8 (PHD finger protein 8)
- POLR3A (RNA polymerase III subunit A)
- PTPN11 (protein tyrosine phosphatase non-receptor type 11)
- PUF60 (poly(U) binding splicing factor 60)
- SMS (spermine synthase)
- TBX4 (T-box transcription factor 4)
- TMEM94 (transmembrane protein 94)
- TRAF7 (TNF receptor associated factor 7)
- XYLT2 (xylosyltransferase 2)
